Organism: Homo sapiens
Source: Harmonizome dataset Pathway Commons Protein-Protein Interactions
Set type: interacting protein
Association: protein-protein associations from low-throughput or high-throughput protein-protein interaction data
Measurement: association by data aggregation

Genes (21):
CAMK2A CRX EIF3I GNB2 GNG10 GNG12 GNG13 GNG2 GNG3 GNG4 GNG5 GNG7 GNG8 GNGT1 GNGT2 GRK2 PRKACA PRKACB PRKACG PSMC5 YWHAZ

Set: PDC
phosducin. This gene encodes a phosphoprotein, which is located in the outer and inner segments of the rod cells in the retina. This protein may participate in the regulation of visual phototransduction or in the integration of photoreceptor metabolism. It modulates the phototransduction cascade by interacting with the beta and gamma subunits of the retinal G-protein transducin. This gene is a potential candidate gene for retinitis pigmentosa and Usher syndrome type II. Alternatively spliced transcript variants encoding different isoforms have been identified. [provided by RefSeq, Jul 2008] (NCBI Entrez Gene Database, 5132)
Link: http://www.ncbi.nlm.nih.gov/gene/5132
